Organism: Homo sapiens
Source: ChEA3 tissue library, heart
Content: genes co-expressed with the factor in samples of this tissue

Co-expressed genes (300):
CHST4, ENHO, GET1P1, NRN1L, PFN1P10, RNF2P1, OVOL1, BICDL2, RP11-215P8.1, TMEM191A, MANEAL, LRRC37A11P, ANKRD18CP, DNMT3L, SLC44A3-AS1, MT1H, SMIM10L2A, TJP3, PRSS21, SYNE4, CDK3, ALPP, DGCR5, CDIPTOSP, RP11-274B21.12,
HNRNPCP2, OR2A20P, TPBGL, CTD-2574D22.6, CPO, UPK1A, PTMAP4, GCSHP5, GHRHR, RP1-302G2.5, HNRNPCP3, MUC5B, CATSPERZ, NOL12, TMEM265, RPS15P5, TMEM61, STPG4, RP11-475I24.9, KRTAP5-2, CHRM1, RP11-108M9.5, AC016582.2, RP11-340E6.1, KIZ,
RP11-551L14.8, HMGN2P27, SIGLEC22P, RP11-1036E20.7, MRPL35P3, CTD-2207L17.1, ESRRAP2, IGKJ2, PPP1R2P10, RP11-15B24.3, RNF186, AP000304.12, ADAD2, HNRNPA1P7, CFAP99, AP005242.1, CXorf49, CXorf49B, ACSM5P1, KRT6B, MGAM2, PDE4DIPP4, CYP4F2, OR2A4, RP11-211N8.3,
RP11-260N14.1, RBBP4P2, RP5-937E21.8, NR2E3, OR6U2P, FAM90A26, RP11-402G3.5, RAB40AL, PRYP3, FAM86FP, ZNF883, ERICH6, CR1L, AC144568.4, RP11-213G2.1, F11, UGT1A6, RP11-69H7.2, RP11-369J21.13, AC005779.2, CH17-385C13.2, FAM3D, RP11-104G3.2, OR52V1P, RBM8B,
CTD-2285G11.1, ANTXRL, PARP4P3, MUC22, ALDH3A1, CTD-2313N18.7, SFTA3, XXBAC-BPG181B23.6, C3orf85, NUP210P3, FAM25A, ALDH3B2, RP11-346J10.2, LRCOL1, LY6D, RNASE3, ST13P15, RP11-131M6.1, BP-2171C21.2, NCOR1P1, RP3-369A17.2, CH17-478G19.2, ATP2C2, XX-FW81066F1.2, DPYS,
HSFY2, PPP1R2P1, HLA-J, RPL23AP18, RP11-204M4.2, ERLEC1P1, FAM238A, ACOT6, RP3-511B24.5, RP11-1221G12.2, MT1DP, RP11-690I21.3, HCG22, RP3-465N24.5, INHCAP, PKD1L3, KRT13, RP11-506K19.1, C3orf86P, RP11-403I13.4, GLUD1P2, SAA2-SAA4, RP11-119J18.1, RP11-403P17.5, RFPL1,
TGFBR3L, GS1-259H13.13, RP11-353N4.5, CCDC179, CCDC196, RPL23AP34, UGT2B10, OR5BK1P, RP11-403I13.9, RP11-343C2.9, SNX18P26, RPS21P4, RP3-401D24.1, RPL13P6, AC018735.1, AGAP13P, ZNF705A, KRT5, PPP1R42, HMGN2P36, HMGB1P35, PGBD4P3, LILRA3, TAT, DEFB109D,
LILRA4, KRT6A, RP3-391O22.3, RP11-392E22.5, DRC11L, NPM1P23, KCNE5, RP11-1223D19.2, CTD-2547E10.6, RP11-402P6.13, ACSM4, RP11-274B21.13, RP11-84A14.6, OR4N2, RP11-885B4.2, OR2A1, PFN1P3, FTCDNL1, SLC25A24P1, EEF1DP2, SPDYE18, TRDC, DMBT1, SPTLC1P1, CYP2G1P,
DEFB109B, AGAP10P, SAA4, RP11-73B2.6, ENO4, ACKR5, PFN1P4, BMS1P21, CSNK1A1L, SMIM2, KRT6C, BMS1P3, RP11-1281K21.2, SRD5A2, AC000095.12, FAM25BP, RP11-323I15.3, RAB44, KRT89P, PRSS51, ATP13A5, TMEM238L, RP11-123K3.4, RP11-433C9.3, MIPEPP3,
AC090958.5, SYNJ2BP-COX16, RP11-382B18.5, NUPR2, IL36RN, CSAG2, RP11-407P15.1, TMEM102, RP11-119D9.4, TSSK1B, RP11-686G8.1, ZNF57, DPPA2P4, RP4-614O4.11, RP11-23J9.6, KRT4, RIOX1, GOLGA8M, TEX21P, ANKRD20A11P, RP3-461F17.3, CTC-295J13.3, RP13-210D15.9, RP11-100G15.12, CTD-2575K13.6,
CALHM6, RP1, ENPP7P4, RP11-6L6.2, CD99P1, RP11-262H14.11, SCGB1A1, MS4A15, RP11-17M15.2, SEPTIN7P6, RP11-343C2.7, AKR1C8, C1QTNF9B, RNASE2, ULK4P1, LGALS17A, OR52H2P, VPS11, TSSK2, HCG27, SULT1A3, C4BPA, POLDIP2, AC010731.4, ST3GAL1P1,
NUS1P2, GPR79P, BMS1P12, SRP54-AS1, HSPD1P6, AQP2, TRGV2, PDZK1P1, AC130709.1, FAM91A3P, ARSLP1, CCDC192, HCAR2, RP11-368J21.3, ULK4P2, CYP4A26P, ENDOU, RP11-495P10.10, FAM187B2P, RP11-508N22.9, RP11-58C22.1, DEFB109A, AP002884.2, ULK4P3, RP11-250H24.2

Transcription factor: FOXD3 (forkhead box D3)
